Organism: Arabidopsis thaliana
Source: Plant Cistrome DAP-seq (O'Malley et al. 2016)
Assay: DAP-seq on PCR-amplified, unmethylated leaf genomic DNA
Peaks: 4987
Target rule: peak summit from 1,000 bp upstream to 200 bp downstream of the gene start

Genes with a peak near their start (1675):
AT1G03730, AT1G77880, AT4G18030, AT4G35530, AT3G50682, AT1G47340, AT1G58007, CYCD3;1, AT1G49475, AT3G24710, AT3G11160, GPAT4, AT2G42425, FBS1, AT5G15740, AT4G22610, AT1G53200, POLA3, AT3G32180, AT5G17570, AT5G59385, GIP1, ERF11, AT2G23120, THA2,
AT3G19520, AT1G68700, AT3G13140, AT2G38152, BS14A, AT1G26290, BT2, AT1G80630, AT4G24160, ELO3, LACS9, HST, AT3G42180, AT1G17830, LGT9, AT1G56350, APT3, AT3G53990, AT2G20835, AT3G05670, AT3G57910, NAC005, WIP3, WIN1, ROC3,
AT4G02540, AT4G21902, AT2G01422, AT3G63270, ARF18, TOP3A, AT3G01930, AT1G74370, FLA13, AT1G53039, AT3G12950, AT5G26912, SERAT1;1, TBL23, AT2G01990, CRF2, AT4G02760, AT2G19130, CINV2, AT3G04780, AT1G63820, BETA-VPE, emb1473, UBC12, AT1G03560,
IAA5, AT1G20480, DPL1, AT2G42450, RPA, AT3G53140, AT3G20720, AT4G35880, AT3G03290, AT5G16160, AT1G55546, AT3G05905, AT1G29270, AT4G32530, NIG, ABO5, TRX5, AT5G39940, AT2G44830, AT5G06790, AT1G71950, AT3G16350, AT3G51660, MCT1, MYB3R-4,
AT5G17500, AT5G28295, AT1G17147, AT1G63830, AT3G50860, AT4G03120, AT3G09585, AT4G16190, ABR1, RIC3, GT18, AT1G74840, AT2G46290, AT2G14000, AT2G34060, AT1G09820, AT5G44980, AT5G16930, AT1G28500, AT3G19680, PUB18, TBL38, AT1G53210, AT5G55580, SNOR95,
NUDT7, MCA1, PRF5, ATCHR12, AT2G25735, AT1G54300, PTAC5, AT1G30800, AT5G13200, AT1G19960, AT5G55508, NUDX1, JAZ3, EHD2, CK1, RLP27, CAK1AT, AT5G49138, BGLU15, AT2G47960, AT5G58480, SRS3, AT4G02370, AT1G76270, UBC17,
AT5G33393, AT1G32470, AT2G34910, AT4G36580, TIM23-1, Tic20-I, GATA12, AT3G32047, TPR3, AT5G61330, GH9B8, XXT5, AT4G07950, AT4G33060, BBX32, AT1G29660, NPC5, AT1G11608, AT2G36130, MAPR4, AT1G70150, AT5G58005, AT3G25060, PPa4, SYTA,
AT5G11325, AT3G09190, AT1G12500, AT4G12735, CHX25, DOF2, AT2G24945, AT5G61495, AT2G42520, AT1G54290, ACBP4, PSBO1, AT4G17590, AT1G02160, GAUT15, TBL19, ALKBH2, AT2G24420, RWA2, AT1G55820, AGL75, AT4G24805, AT4G39838, AT1G64490, STR16,
AT5G14210, AT5G59450, GRF10, CSI1, PYL12, AT5G41950, AT5G54585, AT5G27990, HAI3, AT3G07000, AT4G21890, AT3G14890, AR781, AT1G16445, AT3G06778, ELC, AT3G19630, AT2G27830, AT5G19900, BGAL3, CYP94C1, AT1G76065, AT3G21900, NDL2, AT4G10130,
AT3G04040, AT3G01950, AT3G59830, IMD2, AT5G59760, AT2G41730, AT5G49530, AT2G40600, PHT3;1, AT1G67365, AT5G41265, PAI2, AT3G54940, GAPCP-2, AT1G67950, AT1G33265, AT5G63690, CYP706A1, AT2G30820, AT3G17920, AT5G51420, PERK15, SAUR27, PH1, AT3G09540,
NUDX19, PHB4, ACR5, PP2-A1, TOM6, ABCG7, AT2G36570, AT3G48120, AT3G61260, AT1G77940, AT3G61200, MPK12, AT5G28550, NRAMP2, AT5G62930, RECQL2, WRKY15, AT2G37780, AT4G11440, AT3G56670, AT5G21020, AT5G65620, AT3G19920, NAS1, AT5G11650,
AT4G27880, AT2G05510, AT1G27150, AT5G66810, AT5G47570, PIA1, AT1G11110, MORF6, AT1G54520, TAF8, AT3G13500, AT5G63100, AT1G07901, AT1G26100, NET1B, AT1G63730, AT5G01780, GSA1, RAD23B, AT1G79600, NF-YC1, AT5G23360, AT2G09838, AT3G27120, J3,
AT3G55020, LCR58, SCL28, AT3G14430, HVA22A, SHM4, NAC066, MGT4, POM1, AT3G11591, AT3G47580, AT3G06545, AT1G80940, AT1G80380, AT2G38730, KEA1, RAB1C, AT4G38401, AT1G05860, AT2G16005, AT2G47890, AT2G41178, AT1G33670, ERD1, AT5G06750,
MCM9, AT3G55690, CUC1, AT5G40790, AT5G65480, GPP1, LST8-1, AT3G07522, PRA1.B6, TOM2A, SWEET10, AT5G02540, OFP7, AT3G50420, AT1G27710, AT2G32315, AT5G19640, GG1, AT3G22070, ACBP5, DEAR3, PYL7, ARA4, GPAT7, AT1G29760,
AT5G61990, AT3G51980, AT3G21460, AT3G19970, STOMAGEN, ARR6, AT3G13310, MORF1, AT3G05170, ROL5, EDA3, PDE338, AT1G33230, ARI8, AT2G17280, AT4G23520, AT2G33260, AT4G22165, STP4, AT1G31240, MGT7, AUF2, PTP1, AT2G20635, AT3G07750,
AT3G20710, AT1G56270, AGL67, AT5G26680, AT2G20142, AT3G10526, MAPR2, LARP6a, AT3G41762, AT3G09870, emb1692, AT2G21180, AT2G31990, FLA16, AT3G27865, UGT78D3, AT1G69790, TCP17, AT3G14431, AT4G10030, AT4G36010, ASA2, AT3G28980, AT1G67920, AT3G01810,
ASPGA1, VPS20.1, AT3G25840, LHCB4.2, VIP2, OPT4, AT2G06166, AT5G65990, AT4G20030, AT1G05380, AT1G78620, APRL4, OFP4, AT1G06340, PP2CG1, AT5G17840, AT2G41800, LCR31, AT5G18540, AT2G05500, AT4G16450, AT4G35025, AT4G30825, AT3G18250, 5PTASE11,
ATCSA-1, AMT1;3, EMB2219, AT2G20495, PANK2, GATL2, AT2G39805, AT5G62330, KIN1, RHS12, AT1G75891, AT1G78070, AT4G16980, AT3G45770, SD1-29, AT1G16290, AT5G22820, AT5G06700, CDT1, scpl48, LCR68, AT4G31830, AT3G03990, AT1G11785, AT2G22340,
AT5G40830, sks5, GH9C3, AT1G60525, AT4G35030, AT5G66060, VHP2;2, DOF6, AT3G07150, LBA1, ZF14, AT5G25360, AT1G67900, ATMAP4K ALPHA1, AT1G68770, AT1G50660, AT3G53820, AT1G06730, AT4G38760, AT3G51180, bHLH093, AT2G05590, SEP4, TPS10, PGM2,
AT1G73885, AT3G15940, CEV1, LTI30, AT4G20210, AT2G04080, SIS, AT1G66360, AT2G01010, AXS2, AT5G47229, AT2G01720, AT4G01400, SMP1, NAD-ME2, BSK7, AT3G06640, AT5G04267, GOS12, AT1G17670, AT3G61870, AT2G18193, AT5G41940, GolS3, AT5G03030,
AT5G15581, AT1G29720, COR15A, AT2G34300, AT1G80930, AT1G06120, AT3G44798, AT3G26470, DLAH, PGIP1, AT1G01930, FLA15, MDAR1, AT1G20490, AT2G47680, AT2G45700, CLE14, AT1G68500, AT4G19410, AT1G64580, AT1G74410, LBD11, PUB19, AT2G46170, SERPIN1,
RALF1, AT2G24560, TAS3b, PUX3, PDV1, AT1G47265, RSW3, TAF12, AT4G39570, AT5G17460, AT5G39730, AT1G03740, AT1G11550, AT3G47830, TBL16, AT1G77010, AT3G32896, AT1G18430, LAF1, AT5G23950, AT5G66710, AT5G42060, AT2G03310, AT1G13610, CAT4,
AT5G20890, AT1G16705, AT2G33550, AT1G27210, AT2G45710, HMT-1, AT2G42270, AT3G50850, AT3G51750, AT1G08165, AT1G54420, AGD13, AT2G03330, AT1G16850, ARF17, AT1G02305, AT5G41500, GSTF10, AT5G12920, BSK10, AT3G03280, HSFB2A, BZIP25, CYCB1;5, AT5G25850,
AT1G12064, EMB1895, MIF3, AT1G64405, TTG2, HKL3, Phox1, AT1G56385, LHB1B1, RAP2.1, AT5G61240, HBT, AT3G07200, AT5G53260, AT2G34585, MYB25, TLP2, AT4G24550, AT1G11930, AT5G45730, AT1G77680, MRH2, AT3G61420, PP7, AT1G03022,
AGF1, AT5G62660, AT3G05570, AT4G32190, AT1G70650, AT1G58248, AT4G30650, AT5G54850, GAUT6, AT4G33865, AT3G50751, ACS8, AT1G04684, AT1G58037, RALFL24, SPS2F, AT3G01210, MENG, AT1G36150, AT5G42860, AT1G28070, AT2G16360, AT2G17442, AT5G54720, AT5G01881,
AT5G01595, AT1G09483, AT3G61827, AT3G32905, AT3G55930, AT5G38750, AT1G56345, AT5G49215, AT1G19450, AT5G41450, AT5G04680, AT1G31940, GLR1.4, AT2G03110, NAC003, RDUF2, AT3G03890, AT1G16520, AT3G06390, AT2G43930, CCR1, CAC2, AT2G11462, HVA22D, AT3G60897,
SYP32, G6PD5, HAG1, MTHFR2, AT3G61715, GLP9, AT3G44840, AT1G07840, RABH1d, AT5G64730, BGLU42, AT3G13690, AT1G11125, AT1G71828, AT4G36510, AT1G49200, AT1G71410, SLOMO, AT4G32272, AT2G43150, AT2G34050, HOL2, AT4G33930, ABCB9, AT5G16210,
AT3G24510, NCRK, AT5G59950, PMP, PLP3b, WCRKC1, AT2G38480, AT1G78450, ATPUP13, ROXY1, QUA1, HOS1, AT2G37980, CYCH;1, AT4G27560, MLP328, UMAMIT26, AT1G28610, AT5G35930, NEK1, AT5G34869, RP2, RAD23A, LIP1, ACD32.1,
H2AXA, RKL1, AT1G07728, ABCI16, AT3G21371, AT5G13340, AT1G01940, AT5G59945, JAX1, AT2G05995, LRS1, AT1G26200, AT5G46025, SPL12, AT4G17760, AT2G05260, MTHFR1, AT4G10140, CYSB, AT3G44970, AT5G05300, ADT1, AT3G45443, AT2G42320, AT5G19100,
ABCG5, AT1G21790, AT5G39000, GLR2.3, BT3, MIR848, ACS5, AT2G47844, AT5G05180, AT2G26511, AT3G21660, AT2G25130, AT2G05645, AT4G38260, AT1G65270, AT2G29654, AT1G63310, DGK1, AT4G36660, MAPKKK14, AT4G18975, AT4G14000, FRS6, RMR1, EMB2423,
AT5G05750, AT1G03350, AT5G47660, ATGRIP, COL3, ATVPS33, AT2G43140, AT2G39240, AT5G57830, AT1G32250, AT1G68580, BGAL2, QUA3, AGP18, AT5G54855, AT4G33905, AT1G80550, AT3G63340, DGAT3, AT3G26782, BHLH92, AT5G63830, AT3G04830, RAB18, AT3G21465,
AT1G50954, AT3G01560, AT3G53970, GDI, AT5G20160, AT2G37240, LCR69, AT1G67820, AT2G21700, AT3G28230, AT2G12290, AT3G58280, PGPS2, SAUR28, AT4G10940, AT3G60710, AT5G01970, AT3G19340, AT2G20940, AOP3, EXPB3, AT3G20360, GH9B18, AT3G55430, AT5G10946,
AT2G45990, GILP, AT3G29240, AT2G37100, AT3G55290, AT1G50290, AT3G17400, UTR1, UMAMIT44, SSI2, AT4G36032, AGD8, GAMMA CA2, NATA1, AT2G08986, CAK4, SIRB, COX6B, ROF1, AT4G21903, TOM3, AT1G44085, ADK1, AT4G11040, SAR1,
MCM10, PIF3, AT1G45688, AT4G36840, AT4G20220, AT2G20830, AT5G54040, AT2G22088, AT1G67360, ET2, PAP8, AT3G12502, AT4G10270, PUT5, NFU4, AT3G47540, AIRP1, AT2G22900, CSLG1, TBL24, AT1G59550, AT4G34960, AT5G19025, AT2G25737, Tic20-II,
CLPS3, COR47, CESA1, GUS2, AT4G27720, PRHA, CNI1, AT1G16022, AT4G10112, AT1G49750, AT2G46520, SHS1, AT3G55350, AT4G17560, ATCSLB05, AT3G58820, GTE6, AT1G07615, AT3G62620, THM1, AT2G47690, PEX6, UBQ10, AT2G21385, AT3G53600,
PHS1, AT3G15480, RIE1, BRCC36A, AT1G72160, EHB1, AT2G34530, AT3G50640, AT1G16800, AT4G39170, AT1G11380, CYP709B2, cycp3;1, AT3G44800, SOB3, AT5G49320, AT3G17430, AT1G72170, AT1G13820, AT1G52100, AT1G62333, E13L3, AT4G28930, HCF107, GBF3,
AT1G18440, AT2G44060, AT5G58030, ST2A, PRA8, AT5G11416, DEP, RPS28, AT3G12470, AT1G27200, AT5G05550, HTB2, AT1G18415, AT3G62200, AT1G24600, VDAC2, AT4G17260, RCI3, AT1G65342, AT3G03970, AT1G11100, NRP1, CAM5, FAD6, AT5G41620,
AT2G34290, AT2G46915, MEE31, AT4G38090, AT4G14360, AT5G19840, AT1G80640, SIEL, AT3G06330, AT4G30780, AT1G28650, AT5G11225, AT3G17140, AT5G58490, AT2G32320, EML3, AT1G08890, ABCI20, AGL14, NP3, TRP1, BGAL14, PELPK2, ECR1, GATA11,
VDAC5, AT3G41761, AT5G49610, AT5G42570, AT3G02740, AT3G25580, G3Pp4, AT5G13030, AT1G12411, AT1G77122, RAD9, AT1G53633, AT1G04945, MTO3, AT1G18460, sks17, AT5G14050, TUA5, GH9A1, SLP2, AT4G00467, AT3G54625, AT5G02021, ATHXK4, AT3G06170,
ERD10, AT4G13990, MIR172b, SYP111, AT2G41870, OHP, AT2G36895, AT1G19290, AT2G47120, AT5G17847, AT2G21187, CXIP1, NEK6, CGR3, AT3G15200, SFR2, AGL24, TRS120, AT3G15180, AT2G34380, RKP, AT3G51915, OASC, AT2G25355, AT5G57510,
AT1G19710, U2AF35B, AT1G26270, AT2G17845, AT2G37200, AT2G24545, PAP25, AT5G02450, AT4G03610, TUA6, AT5G15260, PEX12, AT5G61050, RHON1, TBL42, PLIM2b, AT5G61412, EXLA3, AT3G02750, ATK2, AT1G76185, AT3G60300, P4H2, AT5G07770, AT5G05310,
AT2G19850, ROS3, AT3G59052, AT3G02250, EDA11, AT5G14280, COS1, AT5G49110, AT3G49925, AT3G09980, AT3G15260, ENODL17, AT5G12930, NAP57, AT5G47590, AT2G13690, AT4G16500, AT4G03460, ATRER1C1, MIR777, AT5G56075, AT1G04670, BLH4, CHX18, AT4G18300,
EMB2771, UVI4, FBW2, AT5G15910, AT1G26650, GRP5, AT3G06770, PDCB1, AT5G19290, AT4G16970, AT1G73940, KNATM, AT2G34580, Cpn60beta4, AT3G42150, AT2G01023, HTA12, AT4G01090, ASHR2, AT5G57170, AT5G08440, ERD3, TPPI, AT1G13930, RHS16,
CHR1, AT2G19260, AT3G05510, AT5G18525, DGS1, AT2G34160, ATI1, AT4G29690, AT4G13400, ELIP2, AT1G49390, AT3G13350, BBX21, AT1G10090, AT4G06744, AT2G32350, AT5G09975, AT2G24230, AT2G26692, AT3G24516, GLX1, NIMIN1, AT4G36090, AT4G28920, AT2G38870,
AT2G18670, AT3G57900, TLP-3, RACK1C_AT, PYM, NIC3, AT1G19025, AT1G63230, AT4G38410, AT3G07870, AT5G38314, AT1G15970, MKK9, NRPD1A, AT3G61826, AT5G49920, AT1G04200, AT5G56790, AT1G78480, PES2, AT2G47410, RNS1, PME38, UBP25, AT1G64760,
DRT102, AT3G17150, AT1G15590, AIG2L, AT2G47350, SCAMP2, AT5G06165, AT5G27510, AT5G09976, AT1G22065, ERD7, AT1G78040, AT4G13070, AT1G80130, AT3G41768, MOR1, AT1G44542, AT2G18196, AT3G51390, PRA1.B2, AK-LYS1, AGL103, AT3G43280, AT5G15140, AT3G55420,
LBD9, PAG1, AT2G43580, NTMC2T6.1, AT1G75670, AT3G53890, AT1G36942, RABH1a, LHB1B2, AT5G16280, FBA8, OVA5, AT1G78010, AT2G44040, AT1G78760, G6PD6, PFI, AT2G27310, AT2G27430, AT5G38730, AT3G18870, SNRK2.1, CHL, AT5G06755, AT5G21940,
FIP2, AT1G51410, AT2G20723, AT3G53965, RHA1, MC1, AT4G31760, AT5G61940, AT4G17540, AT4G16510, AT5G07960, AT1G30016, AT2G25185, NIMIN-2, LTI78, AT3G06035, AT1G19500, GIP2, AT1G78230, AT1G19110, AT1G52270, AT3G42550, RD2, AT1G23074, AT3G17080,
GlcNAc1pUT2, AT2G27385, ZAR1, NG1, AT1G49015, CNX7, AT2G43850, AT5G08200, AT3G15710, AT1G28680, AT2G04090, RAS1, HSF1, AT2G21690, AT3G53065, AT5G48750, AGP23, AT3G13226, ESC, AT5G55855, AT2G39430, AT4G38405, AT1G10865, SNRK2-8, RGL3,
GAMMA-VPE, CRK32, AT5G65960, AT3G57540, AT5G41140, CCP2, AT2G44340, CAT5, AT3G20850, RBL6, WVD2, IDH-IV, AT2G37140, GRP9, EGY2, PERK4, AT3G26855, AT4G17100, AT2G20930, LON2, AT1G33330, AT5G56070, RBL3, AT3G23420, LNO1,
AT4G20840, AT5G13260, AT1G16840, CYP96A3, SETH6, AT4G25707, AT2G13660, AT3G55940, LDL1, IQD20, AT2G20270, MIR398a, AT5G03640, AT5G65650, AT2G04865, AT5G44710, PGM, AT5G01170, ERF5, AT1G02330, AT1G17520, AT3G21945, MIR156d, AT5G26740, AT3G24190,
AT2G20590, CB5-A, AT5G41470, PSAK, NTMC2T5.2, XIP1, AT4G30540, ZEU1, GLX2-5, AT3G49230, PRORP3, SPHK2, AT1G44125, AT4G08760, AT3G24840, NAC027, AT1G11560, ABCG27, AT4G35820, TET14, AT5G10130, AGL98, PLA-I{beta]2, AT5G20580, AT5G03830,
SUVR4, AT1G26640, MIRO1, PPT2, AT1G79620, U2.2, DRP3B, CRY2, SRS7, AT3G30778, PI-4KBETA2, AT3G09030, MTM1, LHCB6, AT4G32105, AT1G71850, EMB3103, TRXF1, AT5G55505, GalAK, AT4G10190, AT3G03070, UGT72B3, ALF4, AT3G48600,
AT4G31875, AT3G16850, SULTR1;3, GSTU20, CCR2, MYB99, EXLA2, AT4G21920, GALS1, AT5G16100, XTH20, AT3G19500, PAO3, AT1G20990, PAP9, EHD1, PRP40A, AT3G18880, AT2G05765, AT3G01490, TAPX, AT5G41280, CRCK3, AT3G03852, ABCB16,
AT3G50845, AT5G07570, AT4G11876, AT1G55365, AT3G58795, MIR169e, AT1G11390, AT3G28223, AT4G30830, 3xHMG-box2, AT4G17453, PEX13, ZIP5, FPF1, ChiC, TPI, MEE26, AT4G09587, AT2G28720, AT2G45620, NUDT2, PRK5, AT2G23840, THO5, AT4G12731,
AT4G08867, AT3G19370, MSH6, AT3G12585, AT1G68470, COX17, PLP3a, FAR1, AT1G65030, ROC5, AT5G55893, AT5G28931, AT2G41342, AT2G22280, AT1G79660, AT2G36320, AT3G28330, AT3G17712, CLE41, AT3G60972, PERK7, ATK1, PTR1, XRN3, AT3G04525,
AT2G33051, BSK9, AT1G15825, AT1G61750, AT1G57730, AP4.3A, AT1G12760, MES9, NAGS1, AT1G06720, ABCB1, AT5G36900, AMT1;2, BZO2H1, AT1G07820, PMR6, AT3G21620, AT1G29470, AT2G04100, PHB2, AT2G24780, SHV3, AT3G03580, AT3G26700, AT5G01670,
AT5G24200, AT1G27890, ATGLR1.2, AT2G01008, AT2G19300, 3xHMG-box1, CER9, AT5G14540, AT2G19630, AT5G50990, COQ3, AT2G45161, AT3G03980, AT1G06923, AT3G56740, AT5G66840, AT5G05330, LOH1, TEM1, AT4G13220, AT5G18220, AT2G47610, AMSH1, SKIP16, PIRL8,
MIR835, AT3G61829, AT3G31430, GAUT11, AT5G38720, AT3G25880, NF-YB2, CHX14, AT1G12380, AT2G23118, AT4G29630, AT4G34480, AT3G19200, IQD23, RLP13, AT5G39410, PK1B, AT5G64320, EC1.5, APG8A, AT1G28580, AT5G10900, MYB119, AT4G25660, AT1G79160,
ZCF61, MPK20, AT5G22100, GATA7, ATK3, AT4G01140, AT3G02290, AT5G55330, AT5G03660, ILP1, AT5G48020, AT2G23348, UDG4, LCR9, MIR868, RTNLB13, AKRP, ABCA2, AT5G63170, AT5G13350, PRN, AT2G31010, AT2G23400, AT1G80580, REP,
AT2G47850, AT4G01410, PUP14, MORF3, AT3G21380, AT5G34780, AT3G09550, MEE27, bZIP5, MIR390a, ISA3, AT2G16800, ADK, AT4G27510, AT2G46930, AT3G04890, PRP40C, AT5G10910, FDM3, MAPKKK18, XIB, ARA-2, AT4G16490, EXO70H3, ABCI21,
MYB46, PBC2, GH9B1, OEP16-1, AT1G68568, AT3G20390, AT4G38092, AT2G39360, AT1G79170, AT3G23160, PFD1, AT5G25210, S1P, AT1G12440, ACHT3, SPPL5, AT1G32950, AT5G14680, PSBQA, AT1G78530, AT5G50040, AT4G02100, AT2G34970, AT5G09540, UCC3,
RLP33, AT3G43290, AT2G16750, AT1G03020, AT1G73810, AT2G24615, TH9, SLK1, XTH6, GRP20, AT5G49370, AT1G76640, AT4G26055, Cpn60alpha2, AT2G22070, AT1G14330, AT1G80290, AT1G33415, AT5G66150, PDF2.1, TRM4, DRH1, EDM2, AT3G26590, AT2G14846,
CCP1, DGK7, AT1G51370, TAR1, AT3G18310, AT1G29670, AT3G18230, YSL5, AT1G25400, AAO3, AT3G42148, AT1G58170, AT3G26130, AT1G15830, AT5G01790, ACD1-LIKE, AT2G45820, MUR3, AT3G24517, AT3G18170, UBP1A, PnsB2, WEB1, PHOT2, AGO10,
AT3G13840, AT3G51990, CPSF73-II, AT4G34090, AT4G19980, HVA22E, AT3G04854, PUB9, AT4G02040, AKR4C10, AT3G44140, AT5G34829, GONST2, AT2G35208, AT5G54569, AT5G51490, WAG2, RARE1, AT1G49280, AT5G07030, AT3G21950, AT1G55625, RBP47C, NDF5, AT2G46535,
RTFL19, AT1G43666, AT1G09640, GDPD4, B73, ABCA8, AT2G42550, AT3G15250, AT3G17675, RAP2.6, TGA3, AT3G43580, AT1G10350, PPC4, IQD11, AT1G20530, GLY3, CYP71A19, RHA3A, AN, AT1G05270, AT3G18362, WRKY67, AT2G05580, GIK,
AFH1, NTL8, AT5G17470, SYP21, AT3G17130, AT3G52030, RAD52-2, MYB65, AT5G03100, BGLU19, AT3G16780, sks15, AT3G58180, AT2G47830, AT5G61290, AT1G34110, RLK902, AT3G24150, AT2G24410, EXT12, AT3G55680, AT4G39520, AT1G26235, AT1G02210, AT2G33705

Regulon: Rap210 binding targets
Family: AP2EREBP
GEO sample: GSM1925133
